Thin clavicle
Homo sapiens, Human Phenotype Ontology gene annotations

Abnormally reduced diameter (cross section) of the clavicles.

Identifier: HP:0006645
Synonyms: Thin clavicles; Thin collarbone
Parent terms: is a Abnormal clavicle morphology
Child terms with annotated genes: Distal clavicular thinning (1)

Genes with this phenotype in their diseases (5):
- COL11A1 (collagen type XI alpha 1 chain): fibrochondrogenesis 1 (OMIM:228520)
- LMNA (lamin A/C): Restrictive dermopathy (ORPHA:1662, very frequent)
- PCNT (pericentrin): microcephalic osteodysplastic primordial dwarfism type II (OMIM:210720, occasional)
- TBCE (tubulin folding cofactor E): autosomal recessive Kenny-Caffey syndrome (OMIM:244460); Autosomal recessive Kenny-Caffey syndrome (ORPHA:93324, frequent)
- ZMPSTE24 (zinc metallopeptidase STE24): Restrictive dermopathy (ORPHA:1662, very frequent); restrictive dermopathy 1 (OMIM:275210)

Further genes annotated to more specific terms (1):
- HHAT (hedgehog acyltransferase)
